Organism: Drosophila melanogaster
Source: Alliance of Genome Resources disease annotations
Evidence codes: IEA electronic annotation

Associated genes (1):
- CG8888 (uncharacterized protein): implicated via orthology, IEA based on SDR9C7 (Hsa), Sdr9c7 (Mmu)

Disease: autosomal recessive congenital ichthyosis 13
An autosomal recessive congenital ichthyosis that is characterized by abnormal skin scaling over the whole body and that has material basis in  homozygous mutation in the SDR9C7 gene on chromosome 12q13.3.
Identifier: DOID:0080257
Synonyms: ARCI13; SDR9C7-RELATED CONDITION
Parent terms: is a autosomal recessive congenital ichthyosis
